# response to follicle-stimulating hormone

Organism: Rattus norvegicus
Source: Gene Ontology annotations
Aspect: biological process
Evidence codes: IEA electronic annotation; IEP expression pattern; ISO sequence orthology

Any process that results in a change in state or activity of a cell or an organism (in terms of movement, secretion, enzyme production, gene expression, etc.) as a result of a follicle-stimulating hormone stimulus.

Genes annotated directly (10):
- Tgfbr3 (transforming growth factor beta receptor 3): involved in, IEA; ISO
- Srd5a1 (steroid 5 alpha-reductase 1): involved in, IEP PMID:12630924; IEA
- Hsp90aa1 (heat shock protein 90 alpha family class A member 1): involved in, IEP PMID:32420764
- Ccnd2 (cyclin D2): involved in, IEP PMID:9658398
- Ghsr (growth hormone secretagogue receptor): involved in, IEP PMID:12606422
- Egr1 (early growth response 1): involved in, IEP PMID:12554779
- Pappa (pappalysin 1): involved in, IEP PMID:15087430
- Srd5a2 (steroid 5 alpha-reductase 2): involved in, IEP PMID:12630924; IEA
- Asns (asparagine synthetase (glutamine-hydrolyzing)): involved in, IEP PMID:7915898
- Cyp1b1 (cytochrome P450, family 1, subfamily b, polypeptide 1): involved in, IEP PMID:19074971

Further genes annotated to more specific terms (31):
Fshr Ppp2ca Por Epha8 Plat Cyp19a1 Ppargc1a Star Gata4 Hsd3b1 Pde4d Efna5 Ednra Gata1 Pawr Cyp11a1 Tf Id2 Epha3 Bard1 Gclm Hmgcs1 Notch1 Edn1 Gclc
Epha5 Serpine1 Ar Inhba Pgr Akr1c3

Identifier: GO:0032354
Synonyms: response to follicle stimulating hormone stimulus; response to follicle-stimulating hormone stimulus; response to FSH stimulus
Parent terms: is a response to gonadotropin
Child terms with annotated genes: cellular response to follicle-stimulating hormone stimulus (33)
